muscle cell of abdominal 5 ventral longitudinal muscle 2
Drosophila melanogaster, FlyBase phenotype annotations (phenotypic class, or the anatomical structure affected)

Any muscle cell (FBbt:00005074) that is part of some abdominal 5 ventral longitudinal muscle 2 (FBbt:00058656).

Identifier: FBbt:00000848
Synonyms: A5 VL2 cell
Parent terms: is a muscle cell of A1-7 ventral longitudinal muscle 2; is a abdominal 5 ventral longitudinal muscle cell; part of abdominal 5 ventral longitudinal muscle 2

Genes whose perturbation gives this phenotype (1):
- numb (numb): numb<1> PMID:8426233
